Pathway: acyl-ACP thioesterase pathway
Species: Mus musculus
Database: MouseCyc, ConsensusPathDB

Genes (1):
Fasn
